Phenotype: cell size: abnormal
Species: Candida albicans SC5314
Database: Candida Genome Database phenotype annotations
Description: The size of the cell.

Genes whose perturbation gives this phenotype (6):
- NUO2 (Nuo2p): null, homozygous diploid, classical genetics, Aberrant distribution of cell sizes PMID:38592962
- GOA1 (Goa1p): null, homozygous diploid, classical genetics, Aberrant distribution of cell sizes PMID:38592962
- NUO1 (Nuo1p): null, homozygous diploid, classical genetics, Aberrant distribution of cell sizes PMID:38592962
- RAC1 (Rho family GTPase): overexpression, heterozygous diploid, classical genetics, cell size is heterogeneous PMID:16467473
- SLA2 (Sla2p): null, homozygous diploid, classical genetics, permissive temperature, cells are larger and rounder than wild type PMID:19778960
- NDH51 (Ndh51p): null, homozygous diploid, classical genetics, Aberrant distribution of cell sizes PMID:38592962
